Organism: Nakaseomyces glabratus CBS 138
Source: Candida Genome Database phenotype annotations (part 3 of 9)
Aspect: observable

Genes whose perturbation gives this phenotype, continued:
- FIG1: null, haploid, systematic mutation set PMID:32819971
- FIG4: null, haploid, systematic mutation set PMID:32819971
- FIN1: null, haploid, systematic mutation set PMID:32819971
- FIR1: null, haploid, systematic mutation set PMID:32819971
- FIS1: null, haploid, systematic mutation set PMID:32819971
- FKH1: null, haploid, systematic mutation set PMID:32819971
- FKH2 (forkhead family transcription factor FKH2): null, haploid, systematic mutation set PMID:32819971
- FKS1: null, haploid, classical genetics PMID:23027185; null, haploid, classical genetics PMID:38171022; null, haploid, systematic mutation set PMID:32819971
- FKS2: null, haploid, systematic mutation set PMID:32819971; null, haploid, classical genetics PMID:23027185
- FKS3: null, haploid, systematic mutation set PMID:32819971; null, haploid, classical genetics PMID:23027185
- FLC1: null, haploid, systematic mutation set PMID:32819971
- FLC2: null, haploid, systematic mutation set PMID:32819971
- FLO8 (FLO8): null, haploid, systematic mutation set PMID:32819971
- FLR1: null, haploid, systematic mutation set PMID:32819971
- FLR2: null, haploid, systematic mutation set PMID:32819971
- FLX1: null, haploid, systematic mutation set PMID:32819971
- FMC1: null, haploid, systematic mutation set PMID:32819971
- FMO1: null, haploid, systematic mutation set PMID:32819971
- FMP10: null, haploid, systematic mutation set PMID:32819971
- FMP16: null, haploid, systematic mutation set PMID:32819971
- FMP23: null, haploid, systematic mutation set PMID:32819971
- FMP25: null, haploid, systematic mutation set PMID:32819971
- FMP27: null, haploid, systematic mutation set PMID:32819971
- FMP29: null, haploid, systematic mutation set PMID:32819971
- FMP30: null, haploid, systematic mutation set PMID:32819971
- FMP32: null, haploid, systematic mutation set PMID:32819971
- FMP40: null, haploid, systematic mutation set PMID:32819971
- FMP41: null, haploid, systematic mutation set PMID:32819971
- FMP42: null, haploid, systematic mutation set PMID:32819971
- FMP45: null, haploid, systematic mutation set PMID:32819971
- FMP46: null, haploid, systematic mutation set PMID:32819971
- FMP48: null, haploid, systematic mutation set PMID:32819971
- FMP52: null, haploid, systematic mutation set PMID:32819971
- FMS1 (polyamine oxidase): null, haploid, systematic mutation set PMID:32819971
- FMT1: null, haploid, systematic mutation set PMID:32819971
- FOB1: null, haploid, systematic mutation set PMID:32819971
- FOX2: null, haploid, systematic mutation set PMID:32819971
- FPK1: null, haploid, systematic mutation set PMID:32819971
- FPR1: null, haploid, systematic mutation set PMID:32819971
- FPR2: null, haploid, systematic mutation set PMID:32819971
- FPR3: null, haploid, classical genetics PMID:33722894; null, haploid, systematic mutation set PMID:32819971
- FPR4 (peptidylprolyl isomerase FPR4): null, haploid, classical genetics PMID:33722894; null, haploid, systematic mutation set PMID:32819971
- FPS1: null, haploid, classical genetics PMID:26267134; null, haploid, systematic mutation set PMID:32819971
- FPS2: null, haploid, classical genetics PMID:26267134; null, haploid, systematic mutation set PMID:32819971
- FPT1: null, haploid, systematic mutation set PMID:32819971
- FPY1: null, haploid, systematic mutation set PMID:32819971
- FRA1: null, haploid, systematic mutation set PMID:32819971
- FRDS1: null, haploid, systematic mutation set PMID:32819971
- FRE6: null, haploid, systematic mutation set PMID:32819971
- FRE8: null, haploid, systematic mutation set PMID:32819971
- FRK1: null, haploid, systematic mutation set PMID:32819971
- FRT2: null, haploid, systematic mutation set PMID:32819971
- FSF1: null, haploid, systematic mutation set PMID:32819971
- FSH1: null, haploid, systematic mutation set PMID:32819971
- FSH2: null, haploid, systematic mutation set PMID:32819971
- FSH3: null, haploid, systematic mutation set PMID:32819971
- FTH1: null, haploid, systematic mutation set PMID:32819971
- FTR1: null, haploid, classical genetics PMID:24987864
- FUB1: null, haploid, systematic mutation set PMID:32819971
- FUI1: null, haploid, systematic mutation set PMID:32819971
- FUM1: null, haploid, systematic mutation set PMID:32819971
- FUN14: null, haploid, systematic mutation set PMID:32819971
- FUN19: null, haploid, systematic mutation set PMID:32819971
- FUN26: null, haploid, systematic mutation set PMID:32819971
- FUN30: null, haploid, systematic mutation set PMID:32819971
- FUN31: null, haploid, systematic mutation set PMID:32819971
- FUS1: null, haploid, systematic mutation set PMID:32819971
- FUS3: null, haploid, systematic mutation set PMID:32819971
- FYV10: null, haploid, systematic mutation set PMID:32819971
- FYV4: null, haploid, systematic mutation set PMID:32819971
- FYV6: null, haploid, systematic mutation set PMID:32819971
- FYV8: null, haploid, systematic mutation set PMID:32819971
- FZF1: null, haploid, systematic mutation set PMID:32819971
- FZO1: null, haploid, systematic mutation set PMID:32819971
- GAD1: null, haploid, systematic mutation set PMID:32819971
- GAG1: null, haploid, systematic mutation set PMID:32819971
- GAL11A: null, haploid, classical genetics PMID:18385733; null, haploid, systematic mutation set PMID:32819971; null, haploid, classical genetics PMID:21131438
- GAL11B: null, haploid, systematic mutation set PMID:32819971; null, haploid, classical genetics PMID:21131438; null, haploid, classical genetics PMID:18385733
- GAL83: null, haploid, systematic mutation set PMID:32819971
- GAP1: null, haploid, systematic mutation set PMID:32819971
- GAS1: null, haploid, systematic mutation set PMID:32819971; null, haploid, classical genetics PMID:11495979
- GAS2: null, haploid, classical genetics PMID:11495979; null, haploid, systematic mutation set PMID:32819971
- GAS3: null, haploid, systematic mutation set PMID:32819971
- GAS4: null, haploid, systematic mutation set PMID:32819971
- GAS5: null, haploid, systematic mutation set PMID:32819971
- GAT1: null, haploid, systematic mutation set PMID:32819971
- GAT2: null, haploid, systematic mutation set PMID:32819971
- GBP2: null, haploid, systematic mutation set PMID:32819971
- GCG1: null, haploid, systematic mutation set PMID:32819971
- GCN1: null, haploid, systematic mutation set PMID:32819971
- GCN2: null, haploid, classical genetics PMID:40677213; null, haploid, systematic mutation set PMID:32819971
- GCN20: null, haploid, systematic mutation set PMID:32819971
- GCN3: null, haploid, systematic mutation set PMID:32819971
- GCN4: null, haploid, systematic mutation set PMID:32819971
- GCN5: null, haploid, systematic mutation set PMID:32819971; null, haploid, classical genetics PMID:33318139
- GCR1: null, haploid, systematic mutation set PMID:32819971
- GCR2: null, haploid, systematic mutation set PMID:32819971
- GCR3: null, haploid, systematic mutation set PMID:32819971
- GCS1: null, haploid, systematic mutation set PMID:32819971
- GCV1: null, haploid, systematic mutation set PMID:32819971
- GCV2: null, haploid, systematic mutation set PMID:32819971
- GCV3: null, haploid, systematic mutation set PMID:32819971
- GCY1 (glycerol 2-dehydrogenase (NADP(+)) GCY1): null, haploid, systematic mutation set PMID:32819971
- GDA1: null, haploid, systematic mutation set PMID:32819971
- GDB1: null, haploid, systematic mutation set PMID:32819971
- GDE1: null, haploid, systematic mutation set PMID:32819971
- GDH2: null, haploid, systematic mutation set PMID:32819971; null, haploid, classical genetics PMID:38178569
- GDH3 (glutamate dehydrogenase (NADP(+)) GDH3): null, haploid, systematic mutation set PMID:32819971
- GDS1: null, haploid, systematic mutation set PMID:32819971
- GDT1: null, haploid, systematic mutation set PMID:32819971
- GEA2: null, haploid, systematic mutation set PMID:32819971
- GEF1: null, haploid, systematic mutation set PMID:32819971
- GEM1: null, haploid, classical genetics PMID:36836353; null, haploid, systematic mutation set PMID:32819971
- GEP3: null, haploid, systematic mutation set PMID:32819971
- GEP5: null, haploid, systematic mutation set PMID:32819971
- GET1: null, haploid, systematic mutation set PMID:32819971
- GET2: null, haploid, systematic mutation set PMID:32819971
- GET3 (guanine nucleotide exchange factor GET3): null, haploid, systematic mutation set PMID:32819971
- GET4: null, haploid, systematic mutation set PMID:32819971
- GFD1: null, haploid, systematic mutation set PMID:32819971
- GGA1: null, haploid, systematic mutation set PMID:32819971
- GIC1: null, haploid, systematic mutation set PMID:32819971
- GIC2: null, haploid, systematic mutation set PMID:32819971
- GID11 (Gid11p): null, haploid, systematic mutation set PMID:32819971
- GID12: null, haploid, systematic mutation set PMID:32819971
- GID7: null, haploid, systematic mutation set PMID:32819971
- GID8: null, haploid, systematic mutation set PMID:32819971
- GIG1: null, haploid, systematic mutation set PMID:32819971
- GIM3: null, haploid, systematic mutation set PMID:32819971
- GIM4: null, haploid, systematic mutation set PMID:32819971
- GIM5: null, haploid, systematic mutation set PMID:32819971
- GIN3: null, haploid, systematic mutation set PMID:32819971
- GIN4: null, haploid, systematic mutation set PMID:32819971
- GIP1 (protein phosphatase regulator GIP1): null, haploid, systematic mutation set PMID:32819971
- GIP2: null, haploid, systematic mutation set PMID:32819971
- GIP3: null, haploid, systematic mutation set PMID:32819971
- GIP4: null, haploid, systematic mutation set PMID:32819971
- GIR2: null, haploid, systematic mutation set PMID:32819971
- GIS1: null, haploid, systematic mutation set PMID:32819971
- GIS2: null, haploid, systematic mutation set PMID:32819971
- GIS3: null, haploid, systematic mutation set PMID:32819971
- GIS4: null, haploid, systematic mutation set PMID:32819971
- GIT1: null, haploid, systematic mutation set PMID:32819971
- GLC3: null, haploid, systematic mutation set PMID:32819971
- GLC8 (PP1-complex regulatory subunit GLC8): null, haploid, systematic mutation set PMID:32819971
- GLD1: null, haploid, systematic mutation set PMID:32819971
- GLG2: null, haploid, systematic mutation set PMID:32819971; null, haploid, classical genetics PMID:28343242
- GLK1: null, haploid, systematic mutation set PMID:32819971
- GLM6: null, haploid, systematic mutation set PMID:32819971
- GLN3: null, haploid, systematic mutation set PMID:32819971; null, haploid, classical genetics PMID:33879640
- GLO1: null, haploid, systematic mutation set PMID:32819971
- GLO2: null, haploid, systematic mutation set PMID:32819971
- GLO3: null, haploid, systematic mutation set PMID:32819971
- GLR1: null, haploid, systematic mutation set PMID:32819971
- GLT1: null, haploid, systematic mutation set PMID:32819971
- GMC1: null, haploid, systematic mutation set PMID:32819971
- GMC2: null, haploid, systematic mutation set PMID:32819971
- GMH1: null, haploid, systematic mutation set PMID:32819971
- GNP1: null, haploid, systematic mutation set PMID:32819971
- GNT1: null, haploid, systematic mutation set PMID:32819971
- GON7: null, haploid, systematic mutation set PMID:32819971
- GOR1: null, haploid, systematic mutation set PMID:32819971
- GOT1: null, haploid, systematic mutation set PMID:32819971
- GPA1: null, haploid, classical genetics PMID:25223215; null, haploid, systematic mutation set PMID:32819971
- GPA2: null, haploid, systematic mutation set PMID:32819971
- GPB1 (Gpb1p): null, haploid, systematic mutation set PMID:32819971
- GPC1 (glycerophosphocholine acyltransferase): null, haploid, systematic mutation set PMID:32819971
- GPD1: null, haploid, systematic mutation set PMID:32819971
- GPD2: null, haploid, systematic mutation set PMID:32819971
- GPG1: null, haploid, systematic mutation set PMID:32819971
- GPH1 (glycogen phosphorylase): null, haploid, systematic mutation set PMID:32819971
- GPI11: null, haploid, systematic mutation set PMID:32819971
- GPI14: null, haploid, systematic mutation set PMID:32819971
- GPI15: null, haploid, systematic mutation set PMID:32819971
- GPM2: null, haploid, systematic mutation set PMID:32819971
- GPN2: null, haploid, systematic mutation set PMID:32819971
- GPR1 (Gpr1p): null, haploid, systematic mutation set PMID:32819971
- GPT2 (bifunctional glycerol-3-phosphate/glycerone-phosphate O-acyltransferase GPT2): null, haploid, systematic mutation set PMID:32819971
- GPX2: null, haploid, systematic mutation set PMID:32819971
- GRE1: null, haploid, systematic mutation set PMID:32819971
- GRE2(A): null, haploid, systematic mutation set PMID:32819971
- GRE2(B): null, haploid, systematic mutation set PMID:32819971
- GRE3: null, haploid, systematic mutation set PMID:32819971
- GRH1: null, haploid, systematic mutation set PMID:32819971
- GRR1 (SCF ubiquitin ligase complex subunit GRR1): null, haploid, systematic mutation set PMID:32819971
- GRX2: null, haploid, systematic mutation set PMID:32819971
- GRX4: null, haploid, systematic mutation set PMID:32819971
- GRX5 (monothiol glutaredoxin GRX5): null, haploid, systematic mutation set PMID:32819971
- GRX7 (glutathione-disulfide reductase GRX7): null, haploid, systematic mutation set PMID:32819971
- GRX8: null, haploid, systematic mutation set PMID:32819971
- GSF2: null, haploid, systematic mutation set PMID:32819971
- GSG1: null, haploid, systematic mutation set PMID:32819971
- GSH1: null, haploid, systematic mutation set PMID:32819971
- GSH2: null, haploid, systematic mutation set PMID:32819971; null, classical genetics PMID:23455613; null, haploid, classical genetics PMID:37105080
- GSM1: null, haploid, systematic mutation set PMID:32819971
- GSY1: null, haploid, systematic mutation set PMID:32819971; null, haploid, classical genetics PMID:28343242
- GSY2: null, haploid, systematic mutation set PMID:32819971
- GTA1 (Gta1p): null, haploid, systematic mutation set PMID:32819971
- GTB1: null, haploid, systematic mutation set PMID:32819971
- GTF1: null, haploid, systematic mutation set PMID:32819971
- GTR1: null, haploid, systematic mutation set PMID:32819971
- GTR2: null, haploid, systematic mutation set PMID:32819971
- GTS1: null, haploid, systematic mutation set PMID:32819971
- GTT3 (Gtt3p): null, haploid, systematic mutation set PMID:32819971
- GUD1: null, haploid, systematic mutation set PMID:32819971
- GUF1: null, haploid, systematic mutation set PMID:32819971
- GUP1: null, haploid, systematic mutation set PMID:32819971
- GUT1: null, haploid, systematic mutation set PMID:32819971
- GUT2: null, haploid, systematic mutation set PMID:32819971
- GVI51_A00033: null, haploid, systematic mutation set PMID:32819971
- GVI51_A00451: null, haploid, systematic mutation set PMID:32819971
- GVI51_A00517: null, haploid, systematic mutation set PMID:32819971
- GVI51_A00561: null, haploid, systematic mutation set PMID:32819971
- GVI51_A00583: null, haploid, systematic mutation set PMID:32819971
- GVI51_A00825: null, haploid, systematic mutation set PMID:32819971
- GVI51_A01023: null, haploid, systematic mutation set PMID:32819971
- GVI51_A01067: null, haploid, systematic mutation set PMID:32819971
- GVI51_A01397: null, haploid, systematic mutation set PMID:32819971
- GVI51_A01639: null, haploid, systematic mutation set PMID:32819971
- GVI51_A01749: null, haploid, systematic mutation set PMID:32819971
- GVI51_A02057: null, haploid, systematic mutation set PMID:32819971
- GVI51_A02101: null, haploid, systematic mutation set PMID:32819971
- GVI51_A02673: null, haploid, systematic mutation set PMID:32819971
- GVI51_A03245: null, haploid, systematic mutation set PMID:32819971
- GVI51_A03443: null, haploid, systematic mutation set PMID:32819971
- GVI51_A04125: null, haploid, systematic mutation set PMID:32819971
- GVI51_A04455: null, haploid, systematic mutation set PMID:32819971
- GVI51_A04631: null, haploid, systematic mutation set PMID:32819971
- GVI51_B00275: null, haploid, systematic mutation set PMID:32819971
- GVI51_B00407: null, haploid, systematic mutation set PMID:32819971
- GVI51_B00429: null, haploid, systematic mutation set PMID:32819971
- GVI51_B00561: null, haploid, systematic mutation set PMID:32819971
- GVI51_B00913: null, haploid, systematic mutation set PMID:32819971
- GVI51_B01463: null, haploid, systematic mutation set PMID:32819971
- GVI51_B01595: null, haploid, systematic mutation set PMID:32819971
- GVI51_B02299: null, haploid, systematic mutation set PMID:32819971
- GVI51_B02541: null, haploid, systematic mutation set PMID:32819971
- GVI51_B02651: null, haploid, systematic mutation set PMID:32819971
- GVI51_B02915: null, haploid, systematic mutation set PMID:32819971
- GVI51_B02937: null, haploid, systematic mutation set PMID:32819971
- GVI51_B03069: null, haploid, systematic mutation set PMID:32819971
- GVI51_B03113 (uncharacterized protein): null, haploid, systematic mutation set PMID:32819971
- GVI51_B03575: null, haploid, systematic mutation set PMID:32819971
- GVI51_B03773: null, haploid, systematic mutation set PMID:32819971
- GVI51_B03795: null, haploid, systematic mutation set PMID:32819971
- GVI51_B03817: null, haploid, systematic mutation set PMID:32819971
- GVI51_B03883: null, haploid, systematic mutation set PMID:32819971
- GVI51_B03905: null, haploid, systematic mutation set PMID:32819971
- GVI51_B04147: null, haploid, systematic mutation set PMID:32819971
- GVI51_B04389: null, haploid, systematic mutation set PMID:32819971
- GVI51_B04521: null, haploid, systematic mutation set PMID:32819971
- GVI51_B04587: null, haploid, systematic mutation set PMID:32819971
- GVI51_B04631: null, haploid, systematic mutation set PMID:32819971
- GVI51_B04741: null, haploid, systematic mutation set PMID:32819971
- GVI51_C00275: null, haploid, systematic mutation set PMID:32819971
- GVI51_C00605: null, haploid, systematic mutation set PMID:32819971
- GVI51_C00803: null, haploid, systematic mutation set PMID:32819971
- GVI51_C00825: null, haploid, systematic mutation set PMID:32819971
- GVI51_C00847: null, haploid, systematic mutation set PMID:32819971
- GVI51_C01111: null, haploid, systematic mutation set PMID:32819971
- GVI51_C01375: null, haploid, systematic mutation set PMID:32819971
- GVI51_C01507: null, haploid, systematic mutation set PMID:32819971
- GVI51_C01573: null, haploid, systematic mutation set PMID:32819971
- GVI51_C01617: null, haploid, systematic mutation set PMID:32819971
- GVI51_C01639: null, haploid, systematic mutation set PMID:32819971
- GVI51_C01837: null, haploid, systematic mutation set PMID:32819971
- GVI51_C02145: null, haploid, systematic mutation set PMID:32819971
- GVI51_C02167: null, haploid, systematic mutation set PMID:32819971
- GVI51_C02761: null, haploid, systematic mutation set PMID:32819971
- GVI51_C02783: null, haploid, systematic mutation set PMID:32819971
- GVI51_C03091 (uncharacterized protein): null, haploid, systematic mutation set PMID:32819971
- GVI51_C03531: null, haploid, systematic mutation set PMID:32819971
- GVI51_C03685: null, haploid, systematic mutation set PMID:32819971
- GVI51_C03707: null, haploid, systematic mutation set PMID:32819971
- GVI51_C03795: null, haploid, systematic mutation set PMID:32819971
- GVI51_C03817: null, haploid, systematic mutation set PMID:32819971
- GVI51_C03839: null, haploid, systematic mutation set PMID:32819971
- GVI51_C03993: null, haploid, systematic mutation set PMID:32819971
- GVI51_C04301: null, haploid, systematic mutation set PMID:32819971
- GVI51_C04345: null, haploid, systematic mutation set PMID:32819971
- GVI51_C04499: null, haploid, systematic mutation set PMID:32819971
- GVI51_C04521 (uncharacterized protein): null, haploid, systematic mutation set PMID:32819971
- GVI51_C04565: null, haploid, systematic mutation set PMID:32819971
- GVI51_C04675: null, haploid, systematic mutation set PMID:32819971
- GVI51_C04851: null, haploid, systematic mutation set PMID:32819971
- GVI51_C05159: null, haploid, systematic mutation set PMID:32819971
- GVI51_D00077: null, haploid, systematic mutation set PMID:32819971
- GVI51_D00253: null, haploid, systematic mutation set PMID:32819971
- GVI51_D00275: null, haploid, systematic mutation set PMID:32819971
- GVI51_D00605: null, haploid, systematic mutation set PMID:32819971
- GVI51_D00847: null, haploid, systematic mutation set PMID:32819971
- GVI51_D00869: null, haploid, systematic mutation set PMID:32819971
- GVI51_D00979: null, haploid, systematic mutation set PMID:32819971
- GVI51_D01089: null, haploid, systematic mutation set PMID:32819971
- GVI51_D01133: null, haploid, systematic mutation set PMID:32819971
- GVI51_D01375: null, haploid, systematic mutation set PMID:32819971
- GVI51_D01441: null, haploid, systematic mutation set PMID:32819971
- GVI51_D01749: null, haploid, systematic mutation set PMID:32819971
- GVI51_D02167: null, haploid, systematic mutation set PMID:32819971
- GVI51_D02431: null, haploid, systematic mutation set PMID:32819971
- GVI51_D02673: null, haploid, systematic mutation set PMID:32819971
- GVI51_D03553: null, haploid, systematic mutation set PMID:32819971
- GVI51_D03817: null, haploid, systematic mutation set PMID:32819971
- GVI51_D03949: null, haploid, systematic mutation set PMID:32819971
- GVI51_D04697: null, haploid, systematic mutation set PMID:32819971
- GVI51_D04807: null, haploid, systematic mutation set PMID:32819971
- GVI51_D05071: null, haploid, systematic mutation set PMID:32819971
- GVI51_D05115: null, haploid, systematic mutation set PMID:32819971
- GVI51_D05445: null, haploid, systematic mutation set PMID:32819971
- GVI51_D05643: null, haploid, systematic mutation set PMID:32819971
- GVI51_D05819: null, haploid, systematic mutation set PMID:32819971
- GVI51_D06215: null, haploid, systematic mutation set PMID:32819971
- GVI51_D06369: null, haploid, systematic mutation set PMID:32819971
- GVI51_D06479: null, haploid, systematic mutation set PMID:32819971
- GVI51_D06501: null, haploid, systematic mutation set PMID:32819971
- GVI51_D06523: null, haploid, systematic mutation set PMID:32819971
- GVI51_D06699: null, haploid, systematic mutation set PMID:32819971
- GVI51_E00055: null, haploid, systematic mutation set PMID:32819971
- GVI51_E00275: null, haploid, systematic mutation set PMID:32819971
- GVI51_E00297: null, haploid, systematic mutation set PMID:32819971
- GVI51_E01441: null, haploid, systematic mutation set PMID:32819971
- GVI51_E01881: null, haploid, systematic mutation set PMID:32819971
- GVI51_E01925 (uncharacterized protein): null, haploid, systematic mutation set PMID:32819971
- GVI51_E01991: null, haploid, systematic mutation set PMID:32819971
- GVI51_E02805: null, haploid, systematic mutation set PMID:32819971
- GVI51_E03179: null, haploid, systematic mutation set PMID:32819971
- GVI51_E03223: null, haploid, systematic mutation set PMID:32819971
- GVI51_E03245: null, haploid, systematic mutation set PMID:32819971
- GVI51_E03289: null, haploid, systematic mutation set PMID:32819971
- GVI51_E03465: null, haploid, classical genetics PMID:40973158; null, haploid, systematic mutation set PMID:32819971
- GVI51_E03575: null, haploid, systematic mutation set PMID:32819971
- GVI51_E03707: null, haploid, systematic mutation set PMID:32819971
- GVI51_E03883: null, haploid, systematic mutation set PMID:32819971
- GVI51_E03927: null, haploid, systematic mutation set PMID:32819971
- GVI51_E04169: null, haploid, systematic mutation set PMID:32819971
- GVI51_E04279: null, haploid, systematic mutation set PMID:32819971
- GVI51_E04367: null, haploid, systematic mutation set PMID:32819971
- GVI51_E04499: null, haploid, systematic mutation set PMID:32819971
- GVI51_E04939: null, haploid, systematic mutation set PMID:32819971
- GVI51_E05181: null, haploid, systematic mutation set PMID:32819971
- GVI51_E05247: null, haploid, systematic mutation set PMID:32819971
- GVI51_E05775: null, haploid, systematic mutation set PMID:32819971
- GVI51_E05797: null, haploid, systematic mutation set PMID:32819971
- GVI51_E05995: null, haploid, systematic mutation set PMID:32819971
- GVI51_E06105 (uncharacterized protein): null, haploid, systematic mutation set PMID:32819971
- GVI51_E06281: null, haploid, systematic mutation set PMID:32819971
- GVI51_F00077: null, haploid, systematic mutation set PMID:32819971
- GVI51_F00209: null, haploid, systematic mutation set PMID:32819971
- GVI51_F00495: null, haploid, systematic mutation set PMID:32819971
- GVI51_F00583: null, haploid, systematic mutation set PMID:32819971
- GVI51_F00979: null, haploid, systematic mutation set PMID:32819971
- GVI51_F01573: null, haploid, systematic mutation set PMID:32819971
- GVI51_F01639: null, haploid, systematic mutation set PMID:32819971
- GVI51_F01815: null, haploid, systematic mutation set PMID:32819971
- GVI51_F01969: null, haploid, systematic mutation set PMID:32819971
- GVI51_F02013: null, haploid, systematic mutation set PMID:32819971
- GVI51_F02255: null, haploid, classical genetics PMID:24657903; null, haploid, systematic mutation set PMID:32819971
- GVI51_F02607: null, haploid, systematic mutation set PMID:32819971
- GVI51_F03003: null, haploid, systematic mutation set PMID:32819971
- GVI51_F03333: null, haploid, systematic mutation set PMID:32819971
- GVI51_F03399: null, haploid, systematic mutation set PMID:32819971
- GVI51_F03531: null, haploid, systematic mutation set PMID:32819971
- GVI51_F03751: null, haploid, systematic mutation set PMID:32819971
- GVI51_F03773: null, haploid, systematic mutation set PMID:32819971
- GVI51_F03795: null, haploid, systematic mutation set PMID:32819971
- GVI51_F03817: null, haploid, systematic mutation set PMID:32819971
- GVI51_F03993: null, haploid, systematic mutation set PMID:32819971
- GVI51_F04169: null, haploid, systematic mutation set PMID:32819971
- GVI51_F04323: null, haploid, systematic mutation set PMID:32819971
- GVI51_F04367: null, haploid, systematic mutation set PMID:32819971
- GVI51_F04389: null, haploid, systematic mutation set PMID:32819971
- GVI51_F04411: null, haploid, systematic mutation set PMID:32819971
- GVI51_F04763: null, haploid, systematic mutation set PMID:32819971
- GVI51_F05731: null, haploid, systematic mutation set PMID:32819971
- GVI51_F05841: null, haploid, systematic mutation set PMID:32819971
- GVI51_F05863: null, haploid, systematic mutation set PMID:32819971
- GVI51_F06303: null, haploid, systematic mutation set PMID:32819971
- GVI51_F06501: null, haploid, systematic mutation set PMID:32819971
- GVI51_F06523: null, haploid, systematic mutation set PMID:32819971
- GVI51_F06853: null, haploid, systematic mutation set PMID:32819971
- GVI51_F07007: null, haploid, systematic mutation set PMID:32819971
- GVI51_F07535: null, haploid, systematic mutation set PMID:32819971
- GVI51_F08041: null, haploid, systematic mutation set PMID:32819971
- GVI51_F08327: null, haploid, systematic mutation set PMID:32819971
- GVI51_F08437: null, haploid, systematic mutation set PMID:32819971
- GVI51_F08679: null, haploid, systematic mutation set PMID:32819971
- GVI51_G00187: null, haploid, systematic mutation set PMID:32819971
- GVI51_G00363: null, haploid, systematic mutation set PMID:32819971
- GVI51_G00693: null, haploid, systematic mutation set PMID:32819971
- GVI51_G00957: null, haploid, systematic mutation set PMID:32819971
- GVI51_G00979 (uncharacterized protein): null, haploid, systematic mutation set PMID:32819971
- GVI51_G01133: null, haploid, systematic mutation set PMID:32819971
- GVI51_G01265: null, haploid, systematic mutation set PMID:32819971
- GVI51_G01463: null, haploid, systematic mutation set PMID:32819971
- GVI51_G01485: null, haploid, systematic mutation set PMID:32819971
- GVI51_G01595: null, haploid, systematic mutation set PMID:32819971
- GVI51_G01793 (uncharacterized protein): null, haploid, systematic mutation set PMID:32819971
- GVI51_G01925 (uncharacterized protein): null, haploid, systematic mutation set PMID:32819971
- GVI51_G02365: null, haploid, systematic mutation set PMID:32819971
- GVI51_G02409: null, haploid, systematic mutation set PMID:32819971
- GVI51_G02431: null, haploid, systematic mutation set PMID:32819971
- GVI51_G02739: null, haploid, systematic mutation set PMID:32819971
- GVI51_G03069: null, haploid, systematic mutation set PMID:32819971
- GVI51_G03113: null, haploid, systematic mutation set PMID:32819971
- GVI51_G03553: null, haploid, systematic mutation set PMID:32819971
- GVI51_G03795: null, haploid, systematic mutation set PMID:32819971
- GVI51_G03839: null, haploid, systematic mutation set PMID:32819971
- GVI51_G03883 (uncharacterized protein): null, haploid, systematic mutation set PMID:32819971
- GVI51_G04103: null, haploid, systematic mutation set PMID:32819971
- GVI51_G04521: null, haploid, systematic mutation set PMID:32819971
- GVI51_G04587: null, haploid, systematic mutation set PMID:32819971
- GVI51_G04631: null, haploid, systematic mutation set PMID:32819971
- GVI51_G04895: null, haploid, systematic mutation set PMID:32819971
- GVI51_G05225: null, haploid, systematic mutation set PMID:32819971
- GVI51_G05291: null, haploid, systematic mutation set PMID:32819971
- GVI51_G05357: null, haploid, systematic mutation set PMID:32819971
- GVI51_G05467: null, haploid, systematic mutation set PMID:32819971
- GVI51_G05599: null, haploid, systematic mutation set PMID:32819971
- GVI51_G05643: null, haploid, systematic mutation set PMID:32819971
- GVI51_G05797: null, haploid, systematic mutation set PMID:32819971

Phenotype: viable
The ability to grow under standard growth conditions. For S. cerevisiae, this means that visible colonies are formed from single cells on complete glucose medium (YPD) plates at 30 deg C under normal atmospheric conditions.
Identifier: APO:0000113
Parent terms: is a essentiality
